Rab11b
Mus musculus, miEAA, miRTarBase mature

microRNAs (24):
mmu-miR-10a-5p, mmu-miR-10b-5p, mmu-miR-1195, mmu-miR-1199-5p, mmu-miR-1946a, mmu-miR-1946b, mmu-miR-19b-3p, mmu-miR-298-5p, mmu-miR-301b-3p, mmu-miR-3069-5p, mmu-miR-3082-3p, mmu-miR-3089-5p, mmu-miR-339-5p, mmu-miR-34a-5p, mmu-miR-34b-5p, mmu-miR-34c-5p, mmu-miR-363-5p, mmu-miR-380-5p, mmu-miR-449a-5p, mmu-miR-449b, mmu-miR-449c-5p, mmu-miR-546, mmu-miR-876-5p, mmu-miR-877-5p
